Phenotype: head
Species: Drosophila melanogaster
Database: FlyBase phenotype annotations (phenotypic class, or the anatomical structure affected)
Description: Anterior part of the organism, including mouthparts, some sensory structures and the brain.
Identifier: FBbt:00000004
Parent terms: is a tagma
Child terms with annotated genes: head segment (374); embryonic head (330); larval head (553); adult head (1855); head sensillum (817)
Further genes annotated only to more specific terms: 2163

Genes whose perturbation gives this phenotype (94):
- tor (torso): tor<4> PMID:9136016
- cdi (center divider): cdi<07013> PMID:8978055
- ey (eyeless): ey<D> PMID:11861484
- Lnk (Lnk): Lnk<4H2> (somatic clone) PMID:19680438; Lnk<7K1> (somatic clone) PMID:19680438; Lnk<4Q3> (somatic clone) PMID:19680438; 1 more
- ctp (cut up): ctp<1> PMID:8898210
- Sq (Squat): Sq<1>
- obk (obake): obk<1> PMID:11806638
- exd (extradenticle): exd<1> (ventral) PMID:7635057; exd<1> (dorsal, posterior) PMID:7635057
- tsl (torso-like): tsl<00617e8> PMID:8276237
- Rheb (Ras homolog enriched in brain): Rheb<AV4> (somatic clone) PMID:12893813
- mTor (mechanistic Target of rapamycin): mTor<2L19> (somatic clone) PMID:11069885; mTor<2L1> (somatic clone) PMID:11069885
- intro (introverted): intro<3> PMID:2499511; intro<13> PMID:2499511
- spen (split ends): spen<poc231> (ectopic) PMID:9310327
- Psc (Posterior sex combs): Psc<hs.PS> PMID:8313990
- Asx (Additional sex combs): Asx<8> PMID:1349871
- hpo (hippo): hpo<KS240> PMID:14502294; hpo<KC203> PMID:14502294; hpo<KC221> PMID:14502294; 1 more
- Egfr (Epidermal growth factor receptor): Egfr<f1> PMID:1576953; Egfr<f7> PMID:9136016; Egfr<f5> PMID:17070515; 3 more
- hry (hairy): hry<hb.PP> PMID:1879354
- ph-d (polyhomeotic distal): ph-d<501> PMID:2890438
- ra (rase): ra<1>
- N (Notch): N<l1N-3> PMID:812766; N<Ax-tsl> PMID:812766; N<l1N-2> PMID:812766; 1 more
- Csk (C-terminal Src kinase): Csk<j1D8> (pharate adult stage) PMID:15254235
- heca (headcase): heca<43> PMID:8575315; heca<117> PMID:8575315; heca<50> PMID:8575315; 1 more
- ptc (patched): ptc<hdl>
- sd (scalloped): sd<10> (P-stage) PMID:1706292; sd<11> (P-stage) PMID:1706292
- Ras85D (Ras oncogene at 85D): Ras85D<05703> PMID:8978043; Ras85D<e2F> PMID:8978043; Ras85D<V12.ey> (pharate adult stage, temperature conditional) PMID:9389658
- l(3)00281: l(3)00281<00281> (maternal effect) PMID:8978055
- ex (expanded): ex<e1> PMID:8269855
- rib (ribbon): rib<1> PMID:9286684
- vri (vrille): vri<2> (maternal effect) PMID:9258679; vri<5R8.4> (maternal effect) PMID:9258679; vri<k11805> (maternal effect) PMID:9258679; 9 more
- ea (easter): ea<161.13> PMID:9258679
- Vha13 (Vacuolar H[+] ATPase 13kD subunit): Vha13<05113> PMID:8978055
- how (held out wings): how<18> PMID:9169854
- pb (proboscipedia): pb<hs.PB> (posterior) PMID:9203141; pb<hs.PB> PMID:7882980
- Su(z)2 (Suppressor of zeste 2): Su(z)2<hs.PS> PMID:8313990
- wg (wingless): wg<l-12> PMID:7671795; wg<l-17> PMID:8905296; wg<l-15> (dorsal, somatic clone) PMID:10662640
- Ubx (Ultrabithorax): Ubx<hs.PM> PMID:1976570; Ubx<ΔSN.hs> (heat sensitive) PMID:2105847
- zip (zipper): zip<1> PMID:8948580
- Ubqn (Ubiquilin): Ubqn<1> (prepupal stage P4) PMID:30804504
- Rho1 (Rho1): Rho1<72F> PMID:9153394; Rho1<72R> PMID:9153394; Rho1<72O> PMID:9153394
- Madm (MLF1-adaptor molecule): Madm<4S3> (larval stage) PMID:20149264; Madm<3G5> (larval stage) PMID:20149264; Madm<2U3> (larval stage) PMID:20149264; 4 more
- Pu (Punch): Pu<rP42> PMID:3115849; Pu<rP30> PMID:3115849
- stmA (stambha A): stmA<7> PMID:8150294; stmA<12> PMID:8150294
- drk (downstream of receptor kinase): drk<10626> PMID:8978055
- toy (twin of eyeless): toy<hdl> PMID:11861484
- wts (warts): wts<100Aa-10> PMID:7743921; wts<e53-2> PMID:7743921
- hid (head involution defective): hid<1>
- l(2)gd1 (lethal (2) giant discs 1): l(2)gd1<24> PMID:17084357; l(2)gd1<08> PMID:17084357; l(2)gd1<d10> (somatic clone) PMID:17084357
- abd-A (abdominal A): abd-A<hs.PS> PMID:7918101
- shg (shotgun): shg<1> PMID:8857539; shg<2> PMID:8857539
- spidey (spidey): spidey<UAS.ORF.GW.Tag:HA> (P-stage) PMID:27333054
- arr (arrow): arr<12-1> PMID:8653793; arr<L1> PMID:8653793; arr<4> PMID:8653793; 1 more
- dpp (decapentaplegic): dpp<D-ci.ptc> (pupal stage) PMID:21653228
- cype (cyclope): cype<03771> (maternal effect)
- nej (nejire): nej<3> PMID:9326945; nej<1> PMID:9326945; nej<2> PMID:9326945
- tsh (teashirt): tsh<Fe> (ectopic) PMID:9860999; tsh<DMR.PP> (ectopic) PMID:9860999
- Jra (Jun-related antigen): Jra<IA109> PMID:9224721; Jra<76-19> PMID:9224721
- sno (strawberry notch): sno<6>
- slp1 (sloppy paired 1): slp1<Δ46G> PMID:1317319
- Stat92E (Signal-transducer and activator of transcription protein at 92E): Stat92E<85C9> (somatic clone) PMID:17079268
- Cka (Connector of kinase to AP-1): Cka<05836> PMID:8978055
- eIF4A (eukaryotic translation initiation factor 4A): eIF4A<162-5> PMID:8455559; eIF4A<162-18> PMID:8455559; eIF4A<162-7> PMID:8455559; 1 more
- noi (noisette): noi<20> (dorsal) PMID:9528755
- Mmp1 (Matrix metalloproteinase 1): Mmp1<Q273stop> (pupal stage) PMID:19196956; Mmp1<W439stop> (pupal stage) PMID:19196956
- Antp (Antennapedia): Antp<hs.PJ> PMID:9171376; Antp<1,2.A.hs> PMID:9171376; Antp<1,2.A.hs> (dorsal) PMID:9171376; 23 more
- spot (spot): spot<1>
- trx (trithorax): trx<M17> PMID:10224264; trx<6.1> PMID:10224264
- vib (vibrator): vib<j5A6> (maternal effect) PMID:8978055
- Cdk4 (Cyclin-dependent kinase 4): Cdk4<05428> (maternal effect) PMID:8978055
- fs(1)M3 (female sterile (1) M3): fs(1)M3<1901> (anterior, maternal effect) PMID:2123163
- Abd-B (Abdominal B): Abd-B<iab9-65> PMID:8095914; Abd-B<iab8-D14> PMID:8095914; Abd-B<UC21> PMID:8095914; 1 more
- Dfd::Ubx: Dfd::Ubx<S1.hs> PMID:1350559; Dfd::Ubx<S5.hs> PMID:1350559; Dfd::Ubx<hs.PK> PMID:1350559; 2 more
- tu(2)bw (tumor (2) brown): tu(2)bw<55g>; tu(2)bw<e>
- sc (scute): sc<hb.PP> (male) PMID:2124516
- oml (ommatidialess): oml<1>
- pnr (pannier): pnr<MD237> PMID:8807299; pnr<V1> PMID:8807299; pnr<VX2> PMID:8807299; 1 more
- Dp (DP transcription factor): Dp<a4> PMID:9271122; Dp<a5> PMID:9271122; Dp<a2> PMID:9271122
- cnc (cap-n-collar): cnc<03921> PMID:8978055
- Sec61beta (Sec61 beta subunit): Sec61β<07214> (germline clone) PMID:8978055
- Oce (Ocellarless): Oce<1>
- TSG101 (Tumor susceptibility gene 101): TSG101<2> (somatic clone) PMID:16256744
- Clk (Clock): Clk<Jrk> PMID:25951229
- Col4a1 (Collagen type IV alpha 1): Col4a1<del.hs> PMID:28306099
- Asciz (ASCIZ zinc finger protein): Asciz<EP3709> (pupal stage) PMID:27861562
- bcd (bicoid): bcd<RD1> (maternal effect) PMID:1975239; bcd<+t8> PMID:9118810
- eyg (eyegone): eyg<PxA1> PMID:14702038; eyg<P20MD1> PMID:14702038; eyg<94-4> PMID:12756177; 2 more
- l(2)01482 (lethal (2) 01482): l(2)01482<01482> PMID:8978055
- ftz-f1 (ftz transcription factor 1): ftz-f1<ex17> (P-stage)
- su(f) (suppressor of forked): su(f)<12>
- H (Hairless): H<P41> PMID:9347918
- Hsc70-4 (Heat shock protein 70 cognate 4): Hsc70-4<03550> (anterior, maternal effect) PMID:8978055
- fs(1)N (female sterile (1) Nasrat): fs(1)N<12> (anterior, maternal effect) PMID:2123163; fs(1)N<1> (anterior, maternal effect) PMID:2123163
- Antp::Scr: Antp::Scr<K26.hs> PMID:8101003; Antp::Scr<G24> PMID:1976044; Antp::Scr<K17.hs> PMID:8101003; 5 more
- tyw (tiny wing): tyw<1>
